PMC11236317-aging-16-205930-s001.pdf-1-CREB3_CREB3
Homo sapiens, Harmonizome dataset Rummagene Transcription Factor Associations 2026

Study: PMC11236317
Set type: transcription factor
Association: gene-transcription factor associations from automated text-mining of biomedical literature
Measurement: association by text-mining

Genes (50):
ACTL6A, ADCYAP1R1, ADRA2A, ALPP, ARHGDIA, ATF6, AVPR1B, BTBD9, CP, CTCF, DIO2, ELF5, ENHO, FBXL12, FBXL22, FBXL6, FBXL8, GCH1, HNF1B, HNRNPDL, HSD11B1, HSD11B2, HSP90AB1, IL1RN, IL2RA,
INSL6, KCNA2, KISS1, NPS, NR1H4, OXT, P2RX7, PARP1, PDC, PEPC, PFAS, ROCK1, SIX3, SOX14, STAG2, TAT, TGFB1, TLK2, TNRC6B, TPH2, TPTEP2-CSNK1E, TWIST1, TYMS, VWF, ZNF704
